Compound: AV-101
Species: Homo sapiens
Database: Probes & Drugs

Targets (7):
- GRIN2A (glutamate ionotropic receptor NMDA type subunit 2A): antagonist; drug target
- GRIN3A (glutamate ionotropic receptor NMDA type subunit 3A): antagonist; drug target
- GRIN1 (glutamate ionotropic receptor NMDA type subunit 1): antagonist; drug target
- GRIN2C (glutamate ionotropic receptor NMDA type subunit 2C): antagonist; drug target
- GRIN3B (glutamate ionotropic receptor NMDA type subunit 3B): antagonist; drug target
- GRIN2B (glutamate ionotropic receptor NMDA type subunit 2B): antagonist; drug target
- GRIN2D (glutamate ionotropic receptor NMDA type subunit 2D): antagonist; drug target
